# rhombomere 5 lateral wall

Organism: Mus musculus
Source: Alliance of Genome Resources curated wild-type expression
Aspect: anatomical structure

Genes expressed here (1):
- Fhod3 (formin homology 2 domain containing 3): (TS14, knock-in reporter) PMID:30573686; (TS15, knock-in reporter) PMID:30573686

Further genes annotated to more specific terms (1):
- Hoxb1 (homeobox B1)

Identifier: EMAPA:16498
Parent terms: is a rhombomere lateral wall; part of rhombomere 5
Child terms with annotated genes: rhombomere 5 mantle layer (1)
